# pheophytinase activity

Organism: Arabidopsis thaliana
Source: Gene Ontology annotations
Aspect: molecular function
Evidence codes: IBA biological aspect of ancestor; IDA direct assay; IEA electronic annotation

Catalysis of the reaction: pheophytin + H2O = phytol + pheophorbide.

Genes annotated directly (1):
- PPH (pheophytinase): enables, IDA PMID:19304936; IEA; IBA

Identifier: GO:0080124
Synonyms: pheophytin pheophorbide hydrolase activity
Parent terms: is a carboxylic ester hydrolase activity
